Organism: Homo sapiens
Source: Harmonizome dataset HMDB Metabolites of Enzymes
Set type: metabolite
Association: protein-metabolite associations by manual literature curation
Measurement: association by literature curation

Genes (34):
CES1, MGLL, APOB, APOE, CETP, LPL, MOGAT3, APOA5, PNLIP, PNLIPRP1, PNPLA3, DGAT1, APOA4, CEL, DGAT2, PNPLA4, CPT1A, LIPA, LIPG, MTTP, P4HB, APOC3, PNLIPRP2, SLC27A1, CPT1B,
CPT2, LIPF, MOGAT1, CD36, LIPE, PLB1, LIPC, APOA1, MOGAT2

Gene set: TG(18:1(11Z)/22:6(4Z,7Z,10Z,13Z,16Z,19Z)/20:5(5Z,8Z,11Z,14Z,17Z))
Link: http://www.hmdb.ca/metabolites/HMDB49677
